Organism: Homo sapiens
Source: miEAA, NPInter mature

microRNAs (5):
- hsa-miR-142-3p
- hsa-miR-370-3p
- hsa-miR-490-3p
- hsa-miR-5590-3p
- hsa-miR-6893-3p

microRNA set: RP11-1148L6.5
